# Mitochondrial Respiratory Chain Dysfunction

Organism: Homo sapiens
Source: Enrichr library Elsevier Pathway Collection
Set type: genes taking part in a curated pathway
Resource: http://www.transgene.ru/disease-pathways/

Genes (9):
SOD2, SOD1, CAT, HSPA1A, BAG1, MCU, APP, MICU1, SLC8B1
